Disease: Spondyloepiphyseal dysplasia congenita
Species: Homo sapiens
Database: Orphanet rare diseases and associated genes
Description: Spondyloepiphyseal dysplasia congenita (SEDC) is a chondrodysplasia characterized by disproportionate short stature, abnormal epiphyses and flattened vertebral bodies.
Identifier: ORPHA:94068
Parent terms: is a Spondyloepiphyseal dysplasia and spondyloepimetaphyseal dysplasia; is a Type 2 collagen-related bone disorder

Associated genes (1):
- COL2A1 (collagen type II alpha 1 chain): disease-causing germline mutation(s), PMID:26030151
